# choline transport

Organism: Rattus norvegicus
Source: Gene Ontology annotations
Aspect: biological process
Evidence codes: IBA biological aspect of ancestor; IDA direct assay; IEA electronic annotation; IMP mutant phenotype; ISO sequence orthology; ISS sequence or structural similarity

The directed movement of choline into, out of or within a cell, or between cells, by means of some agent such as a transporter or pore. Choline (2-hydroxyethyltrimethylammonium) is an amino alcohol that occurs widely in living organisms as a constituent of certain types of phospholipids and in the neurotransmitter acetylcholine.

Genes annotated directly (10):
- Flvcr2 (FLVCR choline and putative heme transporter 2): acts upstream of or within, ISO | involved in, ISS; ISO
- Psen1 (presenilin 1): acts upstream of or within, ISO
- Scn4a (sodium voltage-gated channel alpha subunit 4): involved in, IMP PMID:20926383
- Slc22a1 (solute carrier family 22 member 1): involved in, ISS; IEA; ISO
- Slc22a3 (solute carrier family 22 member 3): involved in, ISS; ISO
- Slc44a1 (solute carrier family 44 member 1): acts upstream of or within, ISO | involved in, IMP (occurs in brain) PMID:19519661; ISS; IBA; ISO
- Slc44a2 (solute carrier family 44 member 2): involved in, ISS; ISO
- Slc44a4 (solute carrier family 44, member 4): involved in, ISS; IBA; IEA; ISO
- Slc5a7 (solute carrier family 5 member 7): acts upstream of or within, ISO | involved in, IDA PMID:10649566; IBA; ISO
- Slc6a8 (solute carrier family 6 member 8): involved in, IEA

Genes annotated directly: involved in, ISO (5):
Slc22a2, Slc25a48, Slc35f3, Slc35f4, Slc35f5

Genes annotated directly: involved in, IEA; ISO (4):
Flvcr1, Sec14l1, Slc35f2, Slc44a5

Shown not to apply (1):
- Slc44a2 : involved in, ISO

Identifier: GO:0015871
Parent terms: is a nitrogen compound transport
